# Dyskinesia with Orofacial Involvement, Autosomal Recessive

Organism: Homo sapiens
Source: Rat Genome Database disease ontology annotations
Evidence codes: IAGP association of genotype and phenotype

This disease is characterized by the onset of abnormal involuntary movements, mainly affecting the limbs and causing walking difficulties, in the first decade.

Genes annotated directly (1):
- ADCY5 (adenylate cyclase 5): IAGP from ClinVar; IAGP from OMIM; IAGP from ClinVar PMID:25741868; 1 more

Identifier: DOID:9002949
Synonyms: Autosomal recessive dyskinesia with orofacial involvement; DSKOR
Parent terms: is a Dyskinesia with Orofacial Involvement
